PCSK7 (Homo sapiens): relations recorded in curated interaction databases

PCSK7 interacts with CSDE1 (HPRD) [PMID 11051545]; ELAVL1 (BioGRID) [PMID 19322201]; F2R (BioGRID) [PMID 26283733]; GFAP (IntAct) [PMID 32814053]; HNRNPD (HPRD) [PMID 11051545]; HSPA5 (HPRD) [PMID 10964928]; JPH3 (IntAct) [PMID 32814053]; KLK6 (IntAct) [PMID 32814053]; NDUFV2 (IntAct) [PMID 32814053]; NOS3 (IntAct) [PMID 32814053]; PABPC1 (HPRD) [PMID 11051545]; PECAM1 (IntAct) [PMID 32814053]; PMCH (HPRD) [PMID 10037747]; PRKACA (IntAct) [PMID 32814053]; SERPINH1 (IntAct) [PMID 32814053]; SYNCRIP (HPRD) [PMID 11051545]; TGFBR2 (IntAct) [PMID 32814053]; TRIM54 (BioGRID) [PMID 31391242].